Organism: Homo sapiens
Source: MSigDB 2026.2.Hs, GO molecular function

Members (7):
- ADAMTSL2 (ADAMTS like 2)
- ADAMTSL5 (ADAMTS like 5)
- LTBP1 (latent transforming growth factor beta binding protein 1)
- LTBP2 (latent transforming growth factor beta binding protein 2)
- MFAP5 (microfibril associated protein 5)
- POLR2A (RNA polymerase II subunit A)
- VWA1 (von Willebrand factor A domain containing 1)

Gene set: GOMF_MICROFIBRIL_BINDING
microfibril binding
Exact source: GO:0050436
